endoplasmic reticulum tubular network organization
Homo sapiens, Harmonizome dataset GO Biological Process Annotations 2023

A process that is carried out at the cellular level which results in the assembly, arrangement of constituent parts, or disassembly of the endoplasmic reticulum (ER) tubular network. The ER tubular network is the ER part that comprises the membranes with high curvature in cross-section. (Gene Ontology, GO_0071786)

Link: http://amigo.geneontology.org/amigo/term/GO_0071786
Set type: biological process
Association: gene-biological process associations from curated gene annotations
Measurement: association by literature curation

Genes (17):
RTN4, ATL1, RTN3, RETREG3, ARL6IP1, REEP3, REEP4, RAB18, RAB10, TMEM170A, REEP2, TMEM33, ZFYVE27, ATL2, RTN1, REEP1, LNPK
